regulation of actomyosin structure organization
Macaca mulatta, Gene Ontology annotations

Any process that modulates the frequency, rate or extent of the assembly, arrangement of constituent parts, or disassembly of cytoskeletal structures containing both actin and myosin or paramyosin.

Identifier: GO:0110020
Parent terms: is a regulation of actin cytoskeleton organization
Regulates: regulates actomyosin structure organization
Child terms with annotated genes: regulation of stress fiber assembly (60); regulation of sarcomere organization (5); regulation of cytokinesis, actomyosin contractile ring assembly (1)
Aspect: biological process
Evidence codes: IEA electronic annotation

Genes annotated directly (1):
- ITGB1 (integrin subunit beta 1): involved in, IEA

Further genes annotated to more specific terms (66):
A0A1D5Q2E8, ABL1, ACTG1, APOA1, ARAP1, ARHGAP28, ARHGAP6, ARHGEF10, ARHGEF10L, ARHGEF15, ARHGEF18, ASAP3, BAG4, BMP10, CARMIL1, CAV3, CCDC88A, CCN2, CDC42, CGNL1, CLASP1, CLASP2, DLC1, ECT2, EDN1,
EPHA1, EVL, F11R, FERMT2, FHOD1, FHOD3, GPR65, INPP5K, LIMCH1, LIMK1, MYOC, NF2, NRP1, OMA1, PAK1, PAK2, PFN1, PFN2, PFN3, PHLDB2, PIK3R1, PPM1E, PPM1F, PROX1, RAPGEF3,
RGCC, RHPN1, RHPN2, ROCK1, ROCK2, SERPINF2, SH3PXD2B, SORBS3, TESK1, TGFB3, TGFBR1, TSC1, TTN, WAS, WASF2, WNT4
